# D-glucose uniporter activity

Organism: Homo sapiens
Source: Gene Ontology annotations
Aspect: molecular function
Evidence codes: IEA electronic annotation; ISS sequence or structural similarity

Enables the transfer of a solute or solutes from one side of a membrane to the other according to the reaction: D-glucose(out) = D-glucose(in).

Genes annotated directly (1):
- SLC2A4 (solute carrier family 2 member 4): enables, ISS; IEA

Identifier: GO:0015304
Synonyms: glucose uniporter activity
Parent terms: is a hexose uniporter activity; is a D-glucose transmembrane transporter activity
